Compound: PD226763
Species: Homo sapiens
Database: Probes & Drugs

Targets (9):
- RORC (RAR related orphan receptor C): biochemical pActivity 5.28
- TSHR (thyroid stimulating hormone receptor): biochemical pActivity 4.5
- PHKA2 (phosphorylase kinase regulatory subunit alpha 2): biochemical pActivity 4.65
- HPGD (15-hydroxyprostaglandin dehydrogenase): biochemical pActivity 4.6
- APOBEC3G (apolipoprotein B mRNA editing enzyme catalytic subunit 3G): biochemical pActivity 5.21
- HSD17B10 (hydroxysteroid 17-beta dehydrogenase 10): biochemical pActivity 4.4
- KDM4E (lysine demethylase 4E): biochemical pActivity 4.6
- ALDH1A1 (aldehyde dehydrogenase 1 family member A1): biochemical pActivity 4.95
- IMPA1 (inositol monophosphatase 1): biochemical pActivity 5.05
